# WDR82 (WD repeat domain 82)

Organism: Homo sapiens
Source: ChIP-Atlas target genes
Method: ChIP-seq peaks within 1 kb of the transcription start site, averaged over public experiments; at most 1,000 genes are listed

Genes ranked by mean peak score (496):
MTRNR2L2, MTRNR2L8, SLC35E2B, RGPD2, RGPD1, MYO9B, HAUS8, HHIPL1, CCDC85C, PMVK, POLG, OGA, AKIRIN1, PRR19, PAFAH1B3, ANKRD13A, SLC35E2A, ALDH4A1, TAF15, IQCH, AAGAB, LSR, DPP9, ATG101, GIPC1,
POLR2J3, POR, ZNF300, LRPPRC, FOS, WRAP53, NDST2, FLCN, SNX12, RBM42, SP2, PROSER3, HSPB6, ZNF143, DNM2, FAM227A, CBY1, WASF2, CDK16, UROS, UQCRH, LRRC41, BCCIP, EVI5L, ANKHD1-EIF4EBP3,
ANKHD1, TADA3, ATP5F1B, ARPC4-TTLL3, ARPC4, PEPD, PARK7, SLC25A42, FAAP24, CEP89, PPIB, TARDBP, RFX1, TP53, DNMT1, HNRNPL, FAM53C, CDC25C, GET3, FAM156A, RAB5B, RNF103-CHMP3, RMND5A, EIF3B, CIC,
TEPSIN, NDUFAF8, CDON, DISP3, MRPS24, DOT1L, CNOT6, MTMR14, GCDH, KMT2A, CSTB, PLEKHG2, SP1, PTCD3, POLR1A, HDAC1, NR6A1, TIGD5, FRAT1, EEF1D, CDIPT, LRCH4, FBXO24, AKT2, WASF1,
CDC40, DDX49, COPE, MGRN1, TCP11L2, PRKCI, C21orf91, SREK1IP1, SNAP29, PRDX2, PI4KA, CWC27, VPS50, HEPACAM2, DOHH, HDAC2, TMEM260, OTUB2, SPRING1, RNFT2, UTP18, STK35, MBTD1, FUS, PNN,
UFSP2, GNB2, ZFAND3, RPL22, SIRT4, CUL2, DNAAF3, TOX4, RAB2B, COMMD6, PPP1R13L, POLR1G, XAB2, PHRF1, UCHL1, UQCRC2, SLC35B1, PRDM10, PIN4, PDXDC1, PTP4A2, CD164, RBM48, PEX1, IFT52,
SMC3, PIP4K2B, MED6, RHBDD3, EWSR1, PPP5D1P, CALM3, UBA1, PKNOX1, TRABD, HAUS5, DIAPH1, GPR108, UIMC1, TRAPPC3, MAP7D1, ULK4, RPL19, MRPS11, MRPL46, KDSR, AKR1B1, ATP6V0C, PTDSS1, PER2,
MTERF3, MNT, BZW2, ANKMY2, USP15, PRKDC, MYL12A, MCM4, ARRDC4, SYVN1, KHSRP, SIGMAR1, PRMT1, MMACHC, CCDC163, RBM27, UQCRQ, PSIP1, NOCT, MRPL55, MBLAC1, GDF9, DRAP1, DHX16, C11orf68,
EED, DNAJC30, DBP, BUD23, SYN1, UBE2B, TIMM44, RNF181, RAB8A, PIK3R3, FBH1, CDKL3, ANKRD16, RITA1, GRIPAP1, DDX54, SEC13, FLAD1, TPBG, TCERG1, PDK2, UBE2A, PEMT, ATF7-NPFF, ATF7,
ZNF687, TOM1L2, DRC3, CFAP221, PTBP1, BOD1, HSPA6, ZNF77, SASH1, NDUFA2, LOC101927572, IK, HYAL2, GTPBP3, FAM76A, ALKBH6, ZFYVE21, XRCC3, SETD5, PAXIP1, GATAD2A, AURKAIP1, SYT7, RMND5B, RAB3A,
NDUFB1, KAT6B, CSNK2A1, CPSF2, SOD2, SCAMP2, MIA2, BCL9, BCL6, TSPAN4, SMC1A, RIBC1, POLR2L, AP3M2, PHF5A, CENPN, ACO2, SMN2, SMN1, GPATCH3, EIF4A1, ATG14, SPNS1, NLK, NDUFB5,
MRTO4, MRPL47, FBXO33, EMC1, UFD1, NFATC4, ING4, CDC45, PEX39, RNASEK, RGS9BP, PGD, MAF1, ANKRD27, TBC1D17, SS18L1, SS18, PSMA7, KCTD2, FAM20B, CAPNS1, ATP5PD, AKT1S1, SELENOW, PRADC1,
OSBP, MED24, IRF9, CCT7, ZCCHC4, RPA2, NOC2L, FANCI, SYF2, PCYOX1L, BZW1, ZCCHC17, SNRNP40, MTOR, DDTL, DDT, ZNF790, VIRMA, PMAIP1, MYH10, C19orf53, BAZ2A, SIRT2, PTCD2, NFKBIB,
MRPS27, CENPE, WDR11, TACC1, LANCL2, KCNAB2, IFT27, ICE1, EPHB2, TMEM37, SPATA17, GPATCH2, PSMD3, MRPL2, KLC4, ARAF, TSC2, TRAF2, RPN2, NTHL1, MROH8, MIIP, KDM4B, IMP4, EIF2AK3,
DNAJC11, CXXC1, VMA22, TJP3, SNAP47, JMJD4, ZSWIM4, TMEM60, PHTF2, MPV17L2, ALG14, STAT2, PRRT1, PPT2, PODNL1, DCAF15, YJU2, SARNP, ORMDL2, SLC61A1, HNRNPH2, EPG5, DDIT3, ASH1L, ANKRD12,
SURF6, NGDN, NDUFS7, KMT5C, GUK1, ABHD16A, TST, VMA12, TBC1D10B, PRR14, POLDIP2, MYL11, MPST, ZNF226, GPATCH2L, ZC3H6, SPAG7, MFSD12, COPZ1, ZNF76, WASL, TOMM40, TCF3, SSBP1, COPS7A,
ZNF585B, TCTN3, GOT1, CCDC124, YY1AP1, FAM110A, DPH2, DGAT2, DAP3, ZFAND2A, OXR1, HSPE1-MOB4, HSPE1, HSPD1, CCT5, BRAT1, ATPSCKMT, WDR36, VPS33A, STIP1, MOCS3, KEAP1, DPM1, ATP5MC1, TRMT1,
TIMM17B, PQBP1, PIF1, ARMC1, FRAT2, ZNF875, TBCB, POLR2I, HSP90AB1, G3BP1, TIMM50, SPTBN4, SLC25A44, MTIF2, BLVRB, SAMD4B, PFDN4, ILF2, ABCB8, SLC25A16, SLBP, LYRM1, HBP1, DCUN1D3, BSDC1,
BABAM1, AP3B1, ZNF223, TMEM242, PAXBP1, MYL12B, GALM, CEBPA, SLC25A25, NAIF1, DDOST, ARL17B, ARL17A, AHCYL1, MPND, IPO11, GATB, SRXN1, JUP, STEEP1, DDA1, SUMF1, PAF1, AK2, RAB28,
UBE3B, MTR, TDG, SMARCAL1, RAVER1, GALNT10, RAB11B, CANX, OXNAD1, NUFIP2, ELL, DROSHA, DPH3, C5orf22, USP16, WBP1, PDCD6, MVB12A, ZBTB4, POLR2A, HOXA9
